# all-trans-decaprenyl-diphosphate synthase activity

Organism: Mus musculus
Source: Gene Ontology annotations
Aspect: molecular function
Evidence codes: IEA electronic annotation; ISO sequence orthology; ISS sequence or structural similarity

Catalysis of the reaction: 7 isopentenyl diphosphate + (2E,6E)-farnesyl diphosphate = all-trans-decaprenyl diphosphate + 7 diphosphate.

Genes annotated directly (2):
- Pdss1 (prenyl (solanesyl) diphosphate synthase, subunit 1): contributes to, ISS; IEA; ISO | enables, IEA; ISS; ISO
- Pdss2 (prenyl (solanesyl) diphosphate synthase, subunit 2): contributes to, ISS; IEA; ISO | enables, IEA; ISS; ISO

Identifier: GO:0097269
Synonyms: (2E,6E)-farnesyl-diphosphate:isopentenyl-diphosphate farnesyltranstransferase activity; 2-trans,6-trans-farnesyl diphosphate activity
Parent terms: is a prenyl diphosphate synthase activity
